Organism: Homo sapiens
Source: Enrichr library Azimuth 2023
Set type: marker genes of a cell type
Resource: https://azimuth.hubmapconsortium.org/

Genes (9):
- FREM2 (FRAS1 related extracellular matrix 2)
- LINC01539 (long independently transcribed non-coding RNA 1539)
- PBX3 (PBX homeobox 3)
- PCP4 (Purkinje cell protein 4)
- PDLIM5 (PDZ and LIM domain 5)
- RASGRF2 (Ras protein specific guanine nucleotide releasing factor 2)
- SLC7A6OS (solute carrier family 7 member 6 opposite strand)
- TP53I11 (tumor protein p53 inducible protein 11)
- VIP (vasoactive intestinal peptide)

Gene list: Motor Cortex-cluster-VIP+ SLC7A6OS+ Layer 1-6 GABAergic Neuron
